Organism: Caenorhabditis elegans
Source: Gene Ontology annotations
Aspect: biological process
Evidence codes: IBA biological aspect of ancestor

Genes annotated directly (2):
- Y92H12BL.1 (TRAM domain-containing protein;Threonylcarbamoyladenosine tRNA methylthiotransferase): involved in, IBA
- rps-12 (Small ribosomal subunit protein eS12): involved in, IBA

GO term: maintenance of translational fidelity
Suppression of the occurrence of translational errors, such as codon-anticodon mis-paring, during the process of translation of a protein using an mRNA template.
Identifier: GO:1990145
Parent terms: is a macromolecule biosynthetic process; part of translation
